# Trandolapril Metabolism Pathway

Organism: Rattus norvegicus
Source: PathWhiz, Enrichment Map gene sets
Note: members projected from human orthologs

Genes (1):
- Ace (angiotensin I converting enzyme)

Identifier: PW000575
